# ADO

Organism: Homo sapiens
Source: miEAA, NPInter mature

microRNAs (40):
hsa-miR-664a-3p hsa-miR-582-3p hsa-miR-367-3p hsa-miR-101-3p hsa-miR-25-3p hsa-miR-196b-3p hsa-miR-3123 hsa-miR-32-3p hsa-miR-629-3p hsa-miR-181c-3p hsa-miR-122-3p hsa-miR-187-3p hsa-miR-892b hsa-miR-181d-5p hsa-miR-188-3p hsa-miR-135a-3p hsa-miR-1323 hsa-miR-4324 hsa-miR-590-3p hsa-miR-204-5p hsa-miR-92a-1-5p hsa-miR-1283 hsa-miR-612 hsa-miR-181a-3p hsa-miR-1207-3p
hsa-miR-181b-5p hsa-miR-141-3p hsa-miR-144-3p hsa-miR-3163 hsa-miR-635 hsa-miR-3158-3p hsa-miR-548l hsa-miR-200a-3p hsa-miR-4262 hsa-miR-1200 hsa-miR-27a-3p hsa-miR-1285-3p hsa-miR-545-3p hsa-miR-211-5p hsa-miR-618
